Organism: Homo sapiens
Source: Probes & Drugs

Targets (17):
- PDE7A (phosphodiesterase 7A): inhibitor; biochemical pActivity 6.75; cellular pActivity 5.67
- PDE4A (phosphodiesterase 4A): biochemical pActivity 4.21
- PDE5A (phosphodiesterase 5A): biochemical pActivity 4.21
- PDE2A (phosphodiesterase 2A): biochemical pActivity 4.21
- CHRM1 (cholinergic receptor muscarinic 1): biochemical pActivity 7.95
- PDE4D (phosphodiesterase 4D): biochemical pActivity 5.89
- CYP3A4 (cytochrome P450 family 3 subfamily A member 4): biochemical pActivity 4.8
- BLM (BLM RecQ like helicase): biochemical pActivity 7.45
- PMP22 (peripheral myelin protein 22): biochemical pActivity 4.02
- APEX1 (apurinic/apyrimidinic endodeoxyribonuclease 1): biochemical pActivity 4.4
- PDE1C (phosphodiesterase 1C): biochemical pActivity 4.21
- NFKB1 (nuclear factor kappa B subunit 1): biochemical pActivity 5.3
- ALOX15 (arachidonate 15-lipoxygenase): biochemical pActivity 4.6
- ALDH1A1 (aldehyde dehydrogenase 1 family member A1): biochemical pActivity 4.5
- PDE7B (phosphodiesterase 7B): inhibitor; biochemical pActivity 4.9
- PDE4B (phosphodiesterase 4B): biochemical pActivity 5.75
- PDE1B (phosphodiesterase 1B): biochemical pActivity 4.21

Compound: BRL-50481
